decreased renal glomerulus number
Mus musculus (genes given as human orthologs), Harmonizome dataset MPO Gene-Phenotype Associations

reduced number of the capillary loops of the kidney that normally function as a filtration unit (Mammalian Phenotype Ontology, MP_0004505)

Link: http://www.informatics.jax.org/searches/Phat.cgi?id=MP:0004505
Set type: phenotype
Association: gene-phenotype associations from phenotyping studies of knockout mice
Measurement: association by various assays depending on phenotype

Genes (28):
AGT, ATP7A, BAG6, BCL2, BMP7, BMPER, C1GALT1, DLG1, FGFR2, FOXC2, FOXD1, GDNF, LAMC1, LGR4, LIMK2, MAFB, MMP14, NF1, PAX2, PBX1, PDS5A, PTGS2, RET, TCF21, TRPS1,
VEGFA, WNT11, WNT4
